plasmacytoid dendritic cell antigen processing and presentation
Macaca mulatta, Gene Ontology annotations

The process in which a plasmacytoid dendritic cell expresses antigen (peptide or lipid) on its cell surface in association with an MHC protein complex.

Identifier: GO:0002470
Parent terms: is a dendritic cell antigen processing and presentation
Aspect: biological process
Evidence codes: IEA electronic annotation

Genes annotated directly (1):
- CLEC4A (C-type lectin domain family 4 member A): involved in, IEA
